# Dref (DNA replication-related element factor) (part 1 of 3)

Organism: Drosophila melanogaster
Source: GTRD 18.06
Method: at least one ChIP-seq meta-cluster of the factor in the promoter, -1000 to +100 bp from the transcription start site

Bound genes (7800):
CG2082, CG14183, ctp, Fbxo42, CG18568, CG3168, Abi, Hrb87F, rec, CG10195, LanB1, sncRNA:128, Lectin-galC1, Alp6, tou, raskol, CG13893, lncRNA:CR45668, CG2701, Rpt3, CG12104, mir-308, app, Polr3C, RhoGEF64C,
CycA, SMSr, CG15754, asRNA:CR46099, Dph5, Su(fu), mRpS17, CadN2, Ubc7, galla-2, bol, Khc-73, snoRNA:Psi28S-1175a, sog, RnpS1, Glyp, vap, org-1, CG3407, lncRNA:CR45306, FBgn0036998, CG14657, CG4293, ssp2, lncRNA:CR45369,
cyc, sdt, dbo, CG31875, CG15711, Muted, lncRNA:CR44570, Lipt2, CG40191, CG33791, Ilp4, CG30054, SP1173, Gadd45, CG13193, CG34377, velo, Men-b, CG11125, Nadk1a, CG33627, SERCA, Mgstl, Madm, kirre,
CG30161, CG10462, krimp, pths, RpS14b, Adck5, Cpr47Ed, CG12522, Vap33, asRNA:CR46104, CG2972, Rpp25, robl22E, Chmp1, lncRNA:CR45471, CG10375, CG15046, PRL-1, bumpel, cic, CG3776, Sara, Hip14, CG31793, RpL7A,
CG5861, CG42594, sp3, CR15345, snoRNA:Psi18S-525i, Vha14-1, Nsun2, CG8939, CG30103, CG4743, GluRIIA, CG3857, gammaTub37C, coro, EMC5, Atf3, Phae2, CG14969, ND-23, CoRest, CG7656, lncRNA:CR45444, Dronc, Galk, Pcif1,
CG2224, Lam, CG3808, Eip93F, CG32365, mir-2b-2, CanB2, CG13868, CG13324, mir-4981, CG8916, mRpS26, vis, CG34206, Dus4, Tpc1, HisT, CG31460, prel, CG33278, CR10102, pix, CG30325, asRNA:CR43767, Ltn1,
Membrin, prage, CG43347, lncRNA:CR44805, PolrMT, Dap160, l(1)G0196, Hmu, CG42680, CG34011, yem, CG31100, CG5808, primo-1, SP1029, spt4, sel, PDCD-5, lncRNA:CR15061, Stat92E, Rbsn-5, Gld, CG1523, Srg3, CG14995,
CG7914, Karybeta3, msd1, rngo, lncRNA:CR45277, CG45099, YME1L, Pgant6, SdhC, cv, CG9643, CSN5, CG1671, Agpat1, CG5225, thoc5, l(2)10685, jbug, l(2)k09848, CG8093, Wnt6, lncRNA:CR44641, Not3, CG3744, CG31266,
CG15208, Stip1, CG10347, tRNA:Pro-CGG-1-1, Rab32, Tk, D, Nop56, CG7692, CG15317, CR44028, CG6324, mst, CG13248, Ldsdh1, Ir31a, Mppe, lncRNA:CR44762, CG44388, Adat1, Aldh-III, l(2)k01209, Pvf1, Marf, PIG-K,
lncRNA:CR42756, c12.2, CG45049, Rbpn-5, Tfb1, CR18217, CG33226, Rh5, CG33460, CG9890, CG2839, CG8010, CG1971, CG18549, lncRNA:CR43626, CG15563, Cdc7, CG8837, RpS3A, asRNA:CR43478, Ephrin, CG7889, l(1)G0004, CG31729, CG11151,
CG14903, hiw, Kr-h2, Krn, lncRNA:CR43097, Hou, CG8372, mRpL16, Ance, ras, CG13308, CG30159, p115, sicily, Tcs5, Atx2, CG13325, CG31251, alpha-PheRS, Debcl, Syngr, CG32181, CG6550, lncRNA:CR44747, asRNA:CR45205,
CG16717, CG3277, uif, Utx, Cnot4, FucT6, aux, lwr, Atg18a, drk, CG2124, CG12608, lncRNA:CR46221, CG43813, Sras, asRNA:CR44982, Gbeta5, mahe, Nep5, lncRNA:CR45340, asRNA:CR44960, Amun, CG10185, DCTN4-p62, asRNA:CR43160,
CG10874, Scsalpha1, Caf1-105, LPCAT, CG7800, Hsp110, RAF2, mir-4955, CG42613, snz, CG10663, Cdc27, CG7006, CG8668, Capr, mir-4949, CG34434, CG12863, Mctp, hh, CG34308, CG5510, tRNA:Ile-AAT-1-6, Ser12, RpS10a,
CG32669, lncRNA:CR45440, CG15877, Epac, Rab26, lncRNA:CR46237, Ufc1, Fdx1, Gdi, Osi17, GAPsec, CG2006, CG10171, CG10565, asRNA:CR44367, baf, Spt6, Syx5, Cep290, CG13667, FipoQ, ND-B18, Dim1, CG7997, l(2)k05819,
Fsn, tacc, fl(2)d, dgt3, dmpd, IFT52, tRNA:Gln-TTG-1-1, chic, lncRNA:CR44974, thr, Acn, mia, CG6664, tRNA:Ser-GCT-1-1, Eip75B, CG17562, Dhps, eIF5, E2f2, CG10194, Zpr1, CG13280, CG10344, CG4318, CG30105,
puml, CkIalpha, CG30001, Mtl, CG4424, Axn, CG7044, rasp, CG31195, CG13724, ubl, CG10338, CG16700, CG13712, snoRNA:Me28S-A1666a, PolD2, Su(var)205, lncRNA:CR44188, snRNP-U1-70K, Mcm2, CG42238, Sin1, ps, CG15211, Rh4,
mTTF, mRpS18A, FBgn0028974, CG5290, Rcd2, CG43062, CG14275, lncRNA:CR45979, Phb2, Dcps, CG7179, Spt-I, klu, Ntf-2, Camp, CG11655, GstS1, lncRNA:CR33963, CLIP-190, schuy, px, lncRNA:CR44813, Cdk7, Lkb1, lncRNA:CR45335,
Mtr3, Sh, Wdr62, CG4982, srl, CG16890, CG1233, CG8891, ais, TH1, CkIIalpha-i1, Alg1, RpL10Ab, Hrs, snoRNA:Psi18S-640f, CG34126, Opbp, CG4896, CG7985, CG8630, FoxK, Syb, lncRNA:CR46258, UQCR-Q, CG5446,
CG4615, CG10343, Mal-A3, CG6325, CG8888, mir-956, E2f1, Ir60a, CG14712, Dhfr, CG31145, lncRNA:CR44662, asRNA:CR44724, CR33318, COX5B, emc, nod, Ube3a, lncRNA:CR45529, EMC3, Slu7, CG14478, CG30049, mir-9375, Appl,
CG7251, Prim2, CR43727, Upf1, CG32276, sll, snoRNA:Psi18S-1347b, Rx, tRNA:Ser-CGA-1-4, ALiX, Tnpo, RpS11, Pnn, CG8204, pn, Uev1A, CG1999, CG13585, drongo, CG13850, His2Av, LysRS, Chd64, CG9109, RpS3,
Trax, gus, CG15012, CG10859, Cdc14, CrebB, lncRNA:CR43250, Cf2, alc, CG32428, Herc4, Acp29AB, lncRNA:CR44619, CG15347, OstDelta, mod(mdg4), CG3107, CG43346, cal1, lncRNA:CR34044, CG42581, Nemp, bi, CG13045, CG32023,
asRNA:CR45525, CG3081, CG13426, pira, Act5C, slv, Klc, CG14641, CG14879, CG13949, Idh3a, cav, CG10588, GstD10, CG32987, Oga, CG14085, CG32681, Acp36DE, hep, Mtch, CG13630, bsf, CG7139, CG46320,
Bub1, CG18048, Ugt303A1, Ant2, Irc, Clbn, mfas, CG6277, RpL34a, RN-tre, betaggt-I, gwl, drn, CG11178, l(2)k14505, lncRNA:CR43952, CG4860, Pp1-87B, Efa6, CG8617, sni, CG14696, Poxm, cin, lncRNA:CR43808,
Cpes, CG32221, asRNA:CR45009, T3dh, Taf7, Cpsf160, CG14971, CG9646, yip7, lncRNA:CR44463, eIF2alpha, ema, Alr, p120ctn, Sik2, Polr1D, Hex-t2, Sox102F, mrn, Obp99c, CG14401, CAH16, adp, CG4622, Smr,
Taf4, mRpL4, cni, PAN3, CG31229, scramb2, Rpi, MCU, TORIP, CG3589, lncRNA:CR44417, CG12617, Strica, asRNA:CR44375, Rox8, lncRNA:CR43650, Golgin97, Tspo, CG43996, GC, FBgn0264816, CG13008, CG13506, CG9801, bdg,
snoRNA:Psi28S-3342, CG31974, RpL34b, AOX1, RpL37-1, CG2875, Hr96, snoRNA:Me18S-C1366, Sgs3, BTBD9, CdGAPr, eIF6, lncRNA:CR44185, Ripalpha, ND-13B, CG9386, CG11593, lncRNA:CR34024, CG31294, tRNA:Ala-TGC-2-1, Pex2, FBgn0259705, lncRNA:CR43836, Snmp1, Sgf29,
eIF4H1, nopo, CG5355, ValRS, CG43658, CG33465, Mpcp2, CG4627, CG12506, CG5973, CG8172, CG14452, RFeSP, dpp, CG7551, ZIPIC, Spt7, RhoGAP19D, mim, Pcyt1, fus, CG7627, lncRNA:CR44748, lncRNA:CR45276, kug,
lobo, mRpS6, Sirt2, Sec31, superdeath, TfAP-2, Hibch, Pax, trbl, Rap2l, CG13204, Acadvl, snoRNA:Me28S-A982a, msk, CG13326, tRNA:Trp-CCA-2-2, RpL8, CG14762, grh, Cpsf100, eIF2beta, Elp1, CG12576, Crk, CG5697,
osi, spri, Chsy, CG9471, Gr32a, Fas3, CG11679, lncRNA:CR44530, Rad17, Rtca, CG8031, Asator, CG1638, Agpat2, CG7945, CG18577, Eato, DUBAI, dnk, Fer1, Diap2, CG6329, CG6023, CG13674, CG12057,
Orc2, Nup58, loj, CG11537, Pfrx, CG9344, MrgBP, CG44362, Cdc5, Polr2B, CG7724, Cp7Fb, FBgn0030294, CG12003, Arl6IP1, rnh1, CG8788, CG7369, sip3, CG32262, Cyp4ad1, CG17544, CG10962, RpS15Aa, CG13384,
CG7220, Ptp69D, eIF5B, mle, CG4594, CG44403, CG6415, CG1161, Rab30, bdwf, Apc, lectin-28C, Cbp80, CG3618, teq, Dip-B, Su(z)12, PlexB, Tsp42Ee, Trs20, sff, Cul2, lncRNA:CR44661, tRNA:Pro-CGG-2-1, Nepl17,
CG9536, PIG-L, Dlip3, Pkn, CG15533, eEF1alpha2, FBgn0267727, pain, Bx, E(bx), Eig71Eg, CG14245, PNUTS, repo, lncRNA:CR45729, CG32161, chn, CG17327, CG6484, mRpL13, CG34005, mRpL42, mir-966, noi, mxt,
lncRNA:CR45939, Tapdelta, Polr2A, Ace, Mpv17, tyn, FBgn0265180, CG33631, CG8460, CG11149, stc, CG13743, CG32640, yellow-d2, CG32061, Atg8b, Eo, Tsp26A, SmD3, CG3726, CG13575, CG12121, Swt1, yellow-f2, Mst98Cb,
CG18735, CG42714, ND-MNLL, sncRNA:430t, psq, Ugalt, CG30339, Pi3K68D, CG14764, boi, CG33169, CG2116, Ublcp1, asRNA:CR44431, Rfx, CG4049, ssh, CG9356, Top3beta, CG13026, CG7218, sordd1, Desat1, CG8708, puf,
GCS1, Sc2, Clic, Wdr24, Phae1, scra, CG3719, asRNA:CR45479, Npc2a, CG10214, CCT1, CstF64, CG33639, HtrA2, CG8562, LRR, CG7322, Pdp, Pym, Bhmt, Syt4, CG11333, CG10919, AP-2sigma, FBgn0033356,
CG12929, Pgd, Polr1F, asRNA:CR43481, dgrn, Mnr, MME1, Ostgamma, Pu, Nup43, Rpn13, Pgls, par-1, Atg18b, Cdk5alpha, BEAF-32, lncRNA:CR43434, trh, CG33272, asRNA:CR43948, mir-4912, LSm3, TrxT, CG14120, CG33172,
CG32845, RpS2, Pex1, dsx, CG12985, Nf-YC, al, mir-4968, CG15368, lncRNA:CR43927, pigs, CG11362, Magi, Ptpmeg, CycT, Ciz1, Trm1, CD98hc, Tdg, CG12643, Fak, CG3548, CG14635, apt, beg,
mir-4969, Elp6, dmrt93B, Eglp1, tun, His-Psi:CR31614, pre-lola-G, CG14442, CG5721, CG15306, CG4835, Nf-YA, Tsr1, CG6094, mdlc, Taldo, CG4476, kto, Idua, CG1941, Prosbeta1, CG9853, CheB38c, Arp10, Spn,
ics, CG1812, Obp47b, CG3281, CG2061, HDAC3, CG7049, Ir62a, CG6280, CG7536, CG14983, BomS1, Eaf, CG18814, lncRNA:CR45649, shn, CG17328, CG8768, MBD-like, Itpr, snoRNA:Me28S-C3227b, CG7730, CG42497, rg, Pabp2,
sphinx1, ND-18, Ost48, CG4679, CG13532, zfh1, CAH8, Prx2, Sas10, Fign, Scgalpha, Hmr, Ccdc114, Obp56f, Spn88Eb, CG12012, QIL1, CG10939, CG5569, Trmt112, CG10918, Sbf, mir-4985, Spn42Dc, scaRNA:PsiU2-38.40.42,
CG31637, RfC4, CG14693, Dcp-1, CG32100, pbl, Serinc, l(1)G0020, ND-39, CG18135, CG7079, Ir56c, spirit, l(2)k09913, CG4238, CG15237, lncRNA:CR44620, Mgat2, Coq3, SPE, CG44325, CG2258, Cog6, FBgn0086045, HPS1,
PlexA, CG12054, CG9948, asRNA:CR45466, Syn2, CG17470, lncRNA:CR46073, Klp54D, row, amn, CG7065, Tmc, CG15891, SdhBL, CG14196, wnd, lncRNA:Hsromega, Poxn, CG34132, CG11710, RpL27, pes, cpo, Irp-1B, CG8206,
RpL24-like, Pif1, snoRNA:Or-aca5, UbcE2M, CG4558, CG6707, CG32638, CG7094, Tango14, CG30496, Osi2, lncRNA:CR45522, tRNA:Phe-GAA-1-2, sgl, Marf1, CG14406, CG30109, CG14315, CG6357, scaRNA:MeU5-G38, CG9586, CG12099, Tudor-SN, Ero1L, CG9795,
Cyp6a22, Adh, ND-B22, lncRNA:CR44051, Invadolysin, Samuel, mir-1007, CSN3, Unc-76, exd, I-2, Map205, BBIP1, Atg4a, CG42699, Vps13D, lncRNA:CR44769, jp, Sec23, fh, mam, CG3793, lncRNA:CR44763, Gyc88E, Chchd2,
CG1607, CG31233, Lint-O, Tsf2, shtd, lncRNA:CR43882, CG30091, IleRS-m, lncRNA:CR46116, Odj, CG13220, CG16989, alt, asRNA:CR46093, CG6729, Taf8, rdx, Med, CG10068, CG10445, CG2765, Chd1, AdipoR, SC35, cnir,
l(3)psg2, mIF2, Atg3, CR41440, Ir56e, ZnT77C, Duba, raptor, RpL7, yata, Fer2LCH, CG11438, CG42681, lncRNA:CR44629, CG42336, flr, CHOp24, CG10866, CG33995, Fhos, Polr1B, CG34149, CG9577, mkg-p, Idh3b,
Nxf3, CG5742, SF1, lncRNA:CR44299, CG6015, Fic, lncRNA:CR44017, Arpc2, lncRNA:CR44759, AGO3, CG10737, CG7741, Rpn6, CG18748, Asap, snoRNA:Me18S-G1620, Panx, Blos1, lncRNA:noe, CG34140, Mad1, CG17568, CG6983, lncRNA:CR44761, mir-9379,
CG31495, CG17768, Ack, RpL36A, Ttd14, Gr94a, mir-282, mEFTu2, Rae1, Gr59f, CG42568, dpr13, Lrrk, CG33144, Srp54k, CG7785, udd, porin, sncRNA:641, CG13185, Scamp, Cyp9f2, CG33523, CG43739, asRNA:CR46135,
CG4364, Su(var)2-HP2, lncRNA:iab8, emb, dnd, Vha26, Spn42Db, CG8611, Cyp9b2, Dbp45A, CCT7, CG33941, Nup93-1, cerv, Cul4, mRpL28, CG9330, CG11342, mRpS28, mal, Spc105R, CG5388, beta'COP, lncRNA:CR44966, Coq6,
bys, nito, CG6171, Coq5, asRNA:CR46195, NdufV3, Acp53C14c, CG9331, CG7564, Galphai, lncRNA:CR45998, asRNA:CR45895, Gprk1, RpL23A, tor, AnxB10, FBgn0086058, aralar1, CG1074, CG2310, CG2201, CR43670, Tie, CG3829, CG5116,
Pex12, orion, Ing3, Rcd5, asRNA:CR42860, CG32573, RpS17, CG7791, tRNA:Arg-ACG-1-4, asRNA:CR44124, Ogg1, CG3894, Jasper, gammaCOP, lncRNA:CR45810, D19B, Rrp42, CG43954, Rm62, TfIIA-L, lncRNA:CR45897, CG17141, mei-218, eIF2Balpha, brp,
CR33221, Pvf2, Cyp6t3, Dfd, fend, AIMP1, ms(3)K81, E(spl)mbeta-HLH, snoRNA:U14:30Ea, AANATL2, Cpsf6, pinta, CR12628, lncRNA:CR43890, lqf, ver, fdl, Mrm2, kappaTry, nsl1, CG8046, RpS6, az2, ChLD3, CG18278,
Kyat, CPT2, pre-mod(mdg4)-P, Tip60, CG5466, CG13996, msd5, Mfe2, Rtnl1, lncRNA:CR43648, 14-3-3zeta, pita, CG12115, CG13001, spn-B, Hecw, SmydA-2, Dus2, Mbs, Pgant5, sinu, nahoda, CG4332, SdhB, uri,
kcc, Spn43Aa, tea, P58IPK, CG7457, snRNA:U5:35D, Dhc36C, CG42534, CG42353, Mst98Ca, Dmtn, Usp7, Irbp, tHMG2, NaCP60E, CG3062, mu2, Pef, SpdS, hay, sgll, CG6661, Marc, CG4577, Pgant3,
CG14102, fipi, lncRNA:CR44798, dpr12, CG11247, wun, lncRNA:CR43911, Rab7, CG3386, Hs2st, armi, Irk3, Hsp67Ba, lncRNA:CR44440, Cap-D2, Taf13, CG8243, Pisd, LysB, Sf3b1, sba, Spc25, bard, ODA-Dnal1, tRNA:Leu-CAA-2-2,
CG13984, CG32369, Unr, bisc, CG13403, trio, Vps36, Toll-7, Nhe3, CG4053, CG14817, mir-3641, yki, snRNA:7SKa, CG9123, Miro, tRNA:Gly-GCC-1-13, NdufA3, ND-B14.5A, CG10151, Csk, CG7650, Polr2F, Ndae1, senju,
CG3335, trol, GatC, Rab1, Hr4, CG43293, Spg7, GstE3, CG12236, ihog, CG4733, CG32982, CG3651, CG12395, RhoGAP100F, CR43275, CG17734, CG15742, Acp32CD, lncRNA:CR45181, Ddx56, Hnf4, CG6420, 140up, hop,
Mocs2A, KdelR, WRNexo, PPO3, Rpn12, nrv3, CG30357, Lsm11, CG9084, CG3156, Dlc90F, FBgn0037636, CG2691, RhoBTB, lili, snoRNA:Psi18S-1275, RpS20, CG7849, CG8112, HP5, CG8927, CG14543, CG8642, Tre1, CG31415,
mir-4919, kdn, CG17855, lncRNA:CR45937, Mnn1, cac, Rab35, CG31109, CG46316, Tango5, CG12851, bug, gNacalpha, CG6013, qkr58E-2, nau, IFT57, spoon, CG13044, asRNA:CR46107, Ppat-Dpck, papi, CG15864, CG14860, CG17230,
CG12811, Sap130, Rif1, CG32625, Sms, key, CG6204, RpL36, CG4374, foxo, lncRNA:CR44059, sax, CG43732, CG7332, Diap1, Cds, sgg, CG31141, TTLL5, asRNA:CR44137, Tb, EMC4, Antp, RluA-2, CG9915,
CG10265, U4-U6-60K, mRpL47, CG5846, Smu1, FBgn0259196, Drsl4, CG4269, Ndf, CG3224, CG9986, asRNA:CR46097, CG17032, Atat, CG32599, CG45088, CG6479, CG10527, Tsp42Eq, pon, CG13175, MED22, CG34355, Larp7, CG11357,
lds, mir-1008, CG30288, lncRNA:CR32160, CG10366, Sirt4, DCTN5-p25, snoRNA:gcl-a, CG11317, CG10055, mh, mir-4974, mRpL30, asRNA:CR44046, CG42855, CG18011, FBgn0259195, mir-1002, PIG-Wb, Or13a, Kots, Gmd, CG33932, asRNA:CR43629, CG10654,
CG10324, Hsc70-5, MED27, mir-4976, alpha-Cat, FBgn0028336, CG14624, cbt, FBgn0265189, Orco, NijB, IPIP, arr, qless, Tango10, Nup50, gammaSnap1, CG14647, tRNA:Val-CAC-2-1, Sfp38D, Su(var)2-10, CG14160, Ubc2, CG32280, eIF4A,
ND-B8, vig, l(2)k09022, Gbs-70E, CG43779, CG15225, mnb, asRNA:CR45802, Megf8, tRNA:Tyr-GTA-1-7, CG6409, Lpt, CG10011, spidey, Sik3, Orc5, Pglym78, lncRNA:CR44324, Tom70, CG30177, Uch, Nmd3, glec, CG4763, CG13760,
lncRNA:CR45325, pug, rad50, CG13877, eEF1gamma, CG11920, wts, Mapmodulin, Gale, CG2186, CG18269, Cyp18a1, Nup75, Rcd7, gro, STUB1, CG2794, CG9609, CG43886, Dip-C, ref(2)P, CG32277, ens, Or9a, E5,
CG43098, U3-55K, PIG-T, CG34384, RhoL, Ykt6, CG4872, Paris, CG15213, Prim1, Ald1, CG5292, Arpc1, ewg, Smox, g, Ir7a, lncRNA:CR45473, not, POLDIP2, lncRNA:CR44392, pigeon, lncRNA:CR45564, lncRNA:CR44994, lncRNA:CR44503,
FRG1, CG43277, Mur2B, Sema1b, ro, CG7824, Nprl2, Rab23, CG13398, Acf, Ras64B, dsh, mgl, eIF3c, lncRNA:CR32582, acs, Oatp30B, NSD, sd, Larp4B, CG15765, msl-2, Atac3, lncRNA:CR43423, Rgk1,
Usp39, FBgn0263740, CG10959, crc, nAChRbeta3, lncRNA:CR45463, Dnaaf3, COX7AL2, mtd, tRNA:Thr-AGT-1-2, CNBP, Hen1, CG15484, goe, Cyp6a9, RYBP, tRNA:Ser-TGA-2-1, Dark, RNF220, MTA1-like, CG34459, Dpm1, sea, Ccm3, CG11298,
CG46281, MTF-1, CG6659, Gk2, CG7943, PEK, Eig71Ee, CG6891, alphaSnap, CG11563, pros, lncRNA:CR45225, CG42559, snoRNA:Psi18S-640e, slou, pds5, CG10584, CG7565, AP-1gamma, CG30414, aurA, CG11586, mir-11182, SkpB, ScsbetaA,
Mad, CG5800, Arp3, fs(1)Yb, CG13364, vsg, SKIP, CG10433, snoRNA:229, Atpalpha, CG9300, lncRNA:CR32027, lola, Ets97D, Skp2, Pka-C3, Glos, Tsp39D, CG31097, bond, kibra, Nep4, Letm1, Tnpo-SR, Hr39,
CG2519, Nedd8, pygo, EndoG, CG8578, ND-MLRQ, CG31921, Pfas, CG8388, CG14395, Dlic, CG11638, CG3587, CheB93b, CG9951, CR43158, CG34242, CG34299, Cp110, CG11523, FoxP, CG8818, Lcp9, CG7992, Tim9b,
CaMKII, CG12773, Sf3b6, mthl10, scramb1, dpr14, CG6153, Gbeta76C, CG8188, Psf1, Fem-1, FBgn0040237, ntc, Rcc1, tRNA:Trp-CCA-2-5, Uhg3, pico, Mkp, CG2790, CG9444, Ptp10D, Wwox, Gem3, CG15629, Sry-delta,
FBgn0263131, CG31099, CG43844, ebd2, Pde8, mtgo, yip2, tRNA:Ile-AAT-1-5, lncRNA:CR45274, Zw10, CG3368, CG11703, CG1998, CG12301, alphaTub84B, hng2, pirk, Hrb98DE, CG16986, asRNA:CR45016, CG31347, CG15888, Spp, Psf3, chif,
CG4554, CG11109, EcR, CG34291, RpL24, Art1, CG30094, Su(Tpl), pit, Rab11, alpha-Man-IIb, Sry-beta, CG11267, BicC, Xrp1, NAT1, Mst36Fa, l(1)G0320, WASp, Yp3, CG13775, Ufd4, CG4820, Mipp1, Cp7Fc,
CkIIbeta, CG11504, Vti1a, mir-9380, norpA, CG13711, lncRNA:CR44206, CG42854, snoRNA:SC35-b, CDase, CG6933, Hsdl2, rno, CG17712, CG17472, Samtor, lncRNA:CR44295, lncRNA:yar, Npl4, salt, snoRNA:Me28S-U3344b, mei-P26, dpr18, LeuRS-m, lncRNA:CR46084,
UQCR-C2, CG8326, Reck, Pka-C1, blot, MESK2, CG15743, MESR4, CG6565, Ctr9, E(spl)m5-HLH, Helz, Usp8, Saysd1, CG4496, Klp98A, CG30110, CG4291, FBgn0030737, Rab21, crn, Galphaq, CG4324, Brd7-9, Usp12-46,
x16, CG5850, toc, asRNA:CR46045, Nuak, FBgn0037744, CG32269, CG8036, Roc1a, snoRNA:Psi18S-1389b, Gos28, ERR, CG2889, CG31516, Or59a, Pngl, bves, wcd, Ipo9, RabGGTa, Klp10A, CG2225, CG31937, Osi11, pad,
Wdr37, Ifrd1, Naxe, dmGlut, CDK2AP1, TwdlH, c11.1, wls, Aasdh, Nckx30C, CG32554, mir-9384, Gba1b, CG7903, lncRNA:CR44288, lncRNA:CR45249, ppk29, Uba2, beta-PheRS, Ada2a, snoRNA:Me28S-C3227a, Mgat3, eIF4B, unc-5, Alp12,
lncRNA:CR44277, dati, RpS7, Ubc4, CG18661, tRNA:Ala-AGC-2-5, AspRS-m, CG13978, Dys, CG10674, Catsup, CG2694, lncRNA:CR45618, CG30394, Xxylt, nero, CRIF, CG4287, jing, lncRNA:CR43825, pre-mod(mdg4)-J, Gdap2, snoRNA:Psi28S-2562, trx, CG12155,
CG8478, tRNA:Ala-CGC-1-1, EMC6, Cad87A, Zip99C, nub, CG42258, Got2, shep, CG9302, Or92a, dgt1, Rab18, Hil, CG8100, BOD1, CG43069, CG42518, Dlish, RpL13A, snRNA:U1:95Ca, CG34115, CG17221, Bap60, Ufm1,
COX5BL, dsd, CG8319, Rcd-1, CG8353, RpS4, lace, Nedd4, BomT1, CG32344, lncRNA:CR46041, CG3091, CG13202, kek1, CG34203, mRpL48, cuff, RpS16, FBgn0036125, CG1116, ZAP3, Vrp1, CG34230, asRNA:CR43469, GEFmeso,
pch2, asRNA:CR45305, CG12849, CG1307, snoRNA:Me18S-C1096, CG14194, tRNA:Tyr-GTA-1-5, mino, CG31759, CG7872, Pvf3, CG7222, lncRNA:CR45433, cnn, S-Lap1, CG32409, Cyp316a1, Creld, gb, galla-1, Dtg, CG14043, CG7394, CG12391, CG9164,
CG5498, tRNA:Lys-CTT-1-4, asRNA:CR45281, Tti1, Btnd, endos, CG33635, p53, GstZ2, Dsor1, TM9SF4, Rnp4F, lncRNA:CR43490, psidin, mei-217, DNAlig1, Galphas, Cyp40, Tsp97E, BomBc1, clu, FBgn0260441, Mic26-27, CG30020, lncRNA:CR44060,
Aef1, CG10589, CG9752, asRNA:CR44892, Ns2, AnxB9, CG13409, CG44271, Atu, lncRNA:CR45571, CG32856, lncRNA:CR45222, CG11127, caz, Taf3, CG9436, Nrd1, CG3860, eIF3j, RpL6, mip40, CG6418, lncRNA:CR44412, sut1, nudE,
mir-4952, Pli, uno, GPHR, lncRNA:CR45950, asRNA:CR44368, CG3592, CG8929, Cul1, lncRNA:CR45536, CG32196, CG1172, HSPC300, CG7166, tant, ninaG, CG11367, Sting, Ssdp, CG34215, CG6678, PGRP-LE, lncRNA:CR30055, pre-mod(mdg4)-L, CG11980,
lncRNA:CR45004, Sf3b2, nej, Trm7-32, ITP, Doa, CG15278, CG46280, Vha16-1, park, CG14767, Spn88Ea, Patronin, CG32259, btsz, lncRNA:CR45165, Cdk4, z, Gr64d, CG14795, Mettl5, FBgn0259234, Spn28Db, Rpt4, Fibp,
tRNA:Asp-GTC-1-2, RpS18, Cypl, Sec15, lncRNA:CR44993, CG31249, pxb, CG2182, Con, CG17636, FBgn0039450, His4r, Brms1, IntS8, Rpp20, Nubp2, Hs6st, tral, CG32091, RpL35, AIMP3, pyd, CSN8, lncRNA:CR32690, Spt5,
Ctr1A, snoRNA:Me5.8S-G74, sw, Slbp, fz3, dre4, Pbp95, CG11842, dwg, CysRS-m, E(spl)mgamma-HLH, rept, ssp, CG42390, lncRNA:CR45097, acj6, amx, Hcf, Fur1, Mettl14, CG17145, Nup98-96, CG8814, tRNA:Glu-TTC-1-1, CtsL1,
snoRNA:Psi28S-2444, CG5726, Gycbeta100B, SmydA-4, Kr, FBgn0259704, asRNA:CR43460, alien, CG10353, yrt, ClC-c, Zip48C, tefu, RpL22, mfr, Rad60, Keap1, Prosbeta5R2, TM9SF3, CG15771, Rbm13, Uhg4, CG3556, CG31515, mats,
CG17239, CG7878, CG1632, Scm, r2d2, Jarid2, CycB, Daao1, Rpt2, asRNA:CR44998, trv, Ndfip, Naa30A, CG1529, CG43703, Myo95E, CG9449, CG14205, Irk1, atms, CG10081, CG12920, kuk, CG4098, tsg,
mRpL53, CG7110, X11L, GstO1, CG14244, mir-9374, Opa1, Nepl4, CenG1A, CG5478, FBgn0004364, mir-4978, snoRNA:Me28S-G3081a, mIF3, AcCoAS, CG40006, RhoGAPp190, CG31326, SF2, YL-1, msl-1, Ythdf, CG42397, snk, nrv2,
mew, ND-ACP, snoRNA:Or-CD11a, barr, Grx5, tth, asRNA:CR45907, Naam, CG32679, Prosalpha3, lncRNA:CR43287, dia, mir-4910, Argk1, amd, orb2, Bet5, Tim17b1, CG8679, CG7639, Pop1, CG18004, Syx6, CG8441, Sec20,
CG17600, mei-W68, Tango2, CheB93a, Dred, snoRNA:Me18S-C419, Elp2, CG1902, CG10477, Nnk, Rassf, Klp31E, CG8915, phr6-4, disco, H2.0, CG8993, FBgn0029899, Tak1, GLS, Nulp1, BNIP3, ND-ASHI, Pkc98E, CG9962,
slo, Vps35, CG12818, CG30002, Sf3a1, CG10237, Trp1, CG11398, Cadps, CG5194, lncRNA:CR44689, elg1, nonA, Yip1d1, CG5989, CG7376, mus312, twf, CG3184, CG31717, alpha-Man-Ia, lncRNA:CR43612, tRNA:Val-AAC-2-2, CG8249, snoRNA:U14:30Eb,
lncRNA:CR44344, Sod2, Ae2, Rpn11, CG11597, CG45122, CG10026, CG14104, l(2)k10201, Cip4, lncRNA:CR45805, lncRNA:CR44715, CG43092, pins, Lztr1, CG14499, Chpf, Pop2, CG17672, CG32795, mad2, Slmap, FBgn0263755, Gr97a, RhoU,
Gp150, lncRNA:CR44726, Reg-2, CG4975, mRpS29, CG11200, Nha2, Tgt, CG7906, imd, mRpL32, Lnk, CG18809, wun2, CG34444, jet, CG12016, AMPdeam, Mcm7, Dlg5, Smyd4-4, Akt, sktl, tty, Urod,
Cpr64Ac, Spx, Nsf2, Trf2, CycJ, hfw, RhoGAP54D, chk, SLO2, asRNA:CR45008, Anp, Bem46, cnc, MTPAP, CG5377, tRNA:iMet-CAT-1-5, Phm, ACOX1, Ubr3, dor, GAPcenA, CG33177, Ppox, Arl5, Uhg7,
lncRNA:CR44452, Uhg2, Hph, tRNA:Lys-TTT-2-1, stwl, Osi19, Kmn2, rpk, CG32225, mei-S332, lncRNA:CR43905, Phb1, RabX1, Sec61gamma, Gpo1, Eogt, lncRNA:CR45641, ash1, FBgn0284250, HemK2, Rgl, lncRNA:CR44410, CG6465, CG32633, srw,
skd, His3.3A, GalT1, CG5180, CG4942, lncRNA:CR46036, Actn3, CG13982, CG7600, scaRNA:MeU2-C41, CG6843, CG5793, RhoGAP68F, snoRNA:Psi28S-1153, tRNA:Asn-GTT-1-7, CLS, bcd, RhoGAP93B, lncRNA:CR46000, B52, Arp6, Saf6, Bacc, Targ3, SNRPG,
Ssb-c31a, Ssl1, CG32695, CG7484, Cp190, CG11360, elB, nmdyn-D6, Snp, wus, CG18081, SsRbeta, dj-1beta, CG10064, roh, CG15517, CG32301, CG14384, lncRNA:CR45355, FBgn0022772, Zip88E, rempA, CG2685, spz, CG5653,
for, CG7099, lncRNA:CR43686, nrv1, Pp1alpha-96A, PGRP-LA, squ, bs, CG13623, Shab, RpL3, CG9917, betaTub56D, ImpL2, Psa, LanB2, DnaJ-60, Bfc, Npc2f, CG16741, Atg1, Fatp3, CG33792, unc, PGAP1,
asRNA:CR44843, CG6106, Art7, CG10898, Phs, swif, snoRNA:Psi18S-525j, Prp5, sif, Dhod, CCKLR-17D3, CG31643, PCNA, Rop, Sil1, shu, sav, Taf10b, Sfp26Ad, Tnks, tRNA:Ser-GCT-2-5, Nos, Tsp42Ed, CG3788, CG18518,
LysS, CG42306, CG33934, Lnpk, CG13113, stck, ValRS-m, CG33228, CG17575, Btk, Dlip1, snoRNA:Me18S-C1968, Gfat2, Mtmr6, NTPase, CG43777, tzn, PIG-U, CG6293, HDAC4, ND-PDSW, Uba5, CG4691, Axud1, CG2100,
tRNA:Pro-AGG-1-2, ChT, Lamp1, lncRNA:CR44912, Rpt1, RpL35A, ari-2, usp, SLIRP2, tRNA:Leu-AAG-1-1, CG15111, PMCA, CG14990, comm3, CG15117, nSyb, lncRNA:marge, lncRNA:CR44333, CG2202, Nepl11, mib1, CG5953, CG12075, CG8289, Xpd
